# GGGCUGG

Organism: Homo sapiens
Source: miEAA, miRBase Seed family mature

microRNAs (4):
hsa-miR-4492 hsa-miR-4498 hsa-miR-5001-5p hsa-miR-762
